Phenotype: anterior dorsal histoblast nest abdominal 6
Species: Drosophila melanogaster
Database: FlyBase phenotype annotations (phenotypic class, or the anatomical structure affected)
Description: Bilaterally-paired histoblast nest found in the epidermis of abdominal segment 6. This nest is found in an anterior dorsal position and contains approximately 15 cells.
Identifier: FBbt:00001804
Parent terms: is a anterior dorsal histoblast nest abdominal; part of larval abdominal segment 6

Genes whose perturbation gives this phenotype (1):
- Egfr (Epidermal growth factor receptor): Egfr<f7> PMID:28306127; Egfr<top-CA> PMID:28306127
